MS4A1 (Homo sapiens): relations recorded in MSigDB transcription factor motif sets

MS4A1 has its expression controlled by ETS2; GTF2A1; GTF2A2; IRF1; LHX3; OR5I1; PAX4; PITX2; PRRX2; STAT1; STAT2; TCF3; VSX1.